# 16581771-tableS1b

Organism: Homo sapiens
Source: Harmonizome dataset GeneSigDB Published Gene Signatures
Set type: PubMedID
Association: gene-PubMedID associations by PubMedID of publication reporting gene signature
Measurement: association by data aggregation

Genes (78):
- ADHFE1 (alcohol dehydrogenase iron containing 1)
- ANK3 (ankyrin 3)
- APLP2 (amyloid beta precursor like protein 2)
- ARHGAP24 (Rho GTPase activating protein 24)
- BMX (BMX non-receptor tyrosine kinase)
- CA13 (carbonic anhydrase 13)
- CALML4 (calmodulin like 4)
- CEBPA (CCAAT enhancer binding protein alpha)
- CLU (clusterin)
- CNMD (chondromodulin)
- COL9A1 (collagen type IX alpha 1 chain)
- COMP (cartilage oligomeric matrix protein)
- CRYBG1 (crystallin beta-gamma domain containing 1)
- CRYL1 (crystallin lambda 1)
- CSGALNACT1 (chondroitin sulfate N-acetylgalactosaminyltransferase 1)
- DGAT2 (diacylglycerol O-acyltransferase 2)
- EEIG1 (estrogen-induced osteoclastogenesis regulator 1)
- EFHD1 (EF-hand domain family member D1)
- ENC1 (ectodermal-neural cortex 1)
- EPHB6 (EPH receptor B6)
- ERBB3 (erb-b2 receptor tyrosine kinase 3)
- ETS1 (ETS proto-oncogene 1, transcription factor)
- F3 (coagulation factor III, tissue factor)
- FAM43A (family with sequence similarity 43 member A)
- FGF7 (fibroblast growth factor 7)
- FZD9 (frizzled class receptor 9)
- GALK2 (galactokinase 2)
- GAS1 (growth arrest specific 1)
- GAS7 (growth arrest specific 7)
- GATB (glutamyl-tRNA amidotransferase subunit B)
- GLIS1 (GLIS family zinc finger 1)
- GPRC5B (G protein-coupled receptor class C group 5 member B)
- IFT70B (intraflagellar transport 70B)
- IFTAP (intraflagellar transport associated protein)
- KITLG (KIT ligand)
- L1CAM (L1 cell adhesion molecule)
- MME (membrane metalloendopeptidase)
- MMP16 (matrix metallopeptidase 16)
- NREP (neuronal regeneration related protein)
- OSGIN2 (oxidative stress induced growth inhibitor family member 2)
- PDGFRA (platelet derived growth factor receptor alpha)
- PLIN4 (perilipin 4)
- PLOD2 (procollagen-lysine,2-oxoglutarate 5-dioxygenase 2)
- PLSCR1 (phospholipid scramblase 1)
- PLSCR2 (phospholipid scramblase 2)
- PPP3CA (protein phosphatase 3 catalytic subunit alpha)
- PTN (pleiotrophin)
- PTPRE (protein tyrosine phosphatase receptor type E)
- RTKN (rhotekin)
- RUNX1 (RUNX family transcription factor 1)
- S1PR1 (sphingosine-1-phosphate receptor 1)
- SCARA3 (scavenger receptor class A member 3)
- SCARA5 (scavenger receptor class A member 5)
- SH3BP5 (SH3 domain binding protein 5)
- SIRT2 (sirtuin 2)
- SLC1A3 (solute carrier family 1 member 3)
- SLC24A3 (solute carrier family 24 member 3)
- SLC26A2 (solute carrier family 26 member 2)
- SLC29A1 (solute carrier family 29 member 1 (Augustine blood group))
- SLC44A2 (solute carrier family 44 member 2 (CTL2 blood group))
- SLC5A3 (solute carrier family 5 member 3)
- SOX9 (SRY-box transcription factor 9)
- SPIRE2 (spire type actin nucleation factor 2)
- SRPX2 (sushi repeat containing protein X-linked 2)
- TAFA5 (TAFA chemokine like family member 5)
- TCF7L1 (transcription factor 7 like 1)
- TIAM2 (TIAM Rac1 associated GEF 2)
- TJP2 (tight junction protein 2)
- TLE2 (TLE family member 2, transcriptional corepressor)
- TLR2 (toll like receptor 2)
- TNNI1 (troponin I1, slow skeletal type)
- TOX (thymocyte selection associated high mobility group box)
- TPRKB (TP53RK binding protein)
- TSPAN6 (tetraspanin 6)
- VCAM1 (vascular cell adhesion molecule 1)
- VDR (vitamin D receptor)
- ZDHHC14 (zDHHC palmitoyltransferase 14)
- ZMYND8 (zinc finger MYND-type containing 8)

Study: PMID:16581771
Link: http://genesigdb.org/genesigdb/signaturedetail.jsp?signatureId=16581771-tableS1b
